microRNA set: cellular response to prostaglandin D stimulus (GO:0071799)
Species: Mus musculus
Database: miEAA, GO Annotations indirect mature

microRNAs (8):
mmu-miR-3102-3p, mmu-miR-343, mmu-miR-3473c, mmu-miR-466d-5p, mmu-miR-466i-5p, mmu-miR-466k, mmu-miR-466l-5p, mmu-miR-881-3p
